Organism: Homo sapiens
Source: DSigDB
Evidence: Therapeutic Target Database

Inhibitor (4):
DRD1, DRD3, DRD4, DRD5

Compound: CHEMBL435505
